Phenotype: abnormal brain white matter morphology
Species: Rattus norvegicus
Database: Rat Genome Database, Mammalian Phenotype annotations
Description: any structural anomaly of the regions of the brain that are largely or entirely composed of myelinated nerve cell axons and contain few or no neural cell bodies or dendrites
Identifier: MP:0008026
Synonyms: abnormal brain alba morphology; abnormal brain white substance morphology
Parent terms: is a abnormal brain morphology
Child terms with annotated genes: abnormal brain commissure morphology (3)

Genes whose perturbation gives this phenotype (1):
- Cyfip1 (cytoplasmic FMR1 interacting protein 1): PMID:31371763

Further genes annotated to more specific terms (3):
- Csf1r (colony stimulating factor 1 receptor)
- L1cam (L1 cell adhesion molecule)
- Tmem67 (transmembrane protein 67)
